# IKZF1 (IKAROS family zinc finger 1)

Organism: Homo sapiens
Source: ChEA3 tissue library, all tissues
Content: genes co-expressed with the factor in samples of this tissue

Co-expressed genes (300):
DOCK8, AKNA, DOCK2, WIPF1, ARHGAP30, ETS1, PTPRC, ARHGAP45, NLRC5, CYTH1, TMC8, LCP1, TCF7, CORO1A, ARHGEF1, GVINP1, PIK3CD, ITGAL, RIPOR2, NCKAP1L, HCLS1, RASSF5, RASGRP2, SUN2, RASAL3,
FMNL1, ZAP70, CTB-133G6.1, GRK2, CCDC88C, CD3E, KLF13, FYB1, IL16, STK4, ADCY7, CARD11, ARHGAP4, APBB1IP, TMC6, HLA-E, NLRC3, PRKCH, CSK, JAK3, CDC42SE1, TBC1D10C, P2RY8, GPSM3, PSD4,
TAGAP, PLCB2, CCDC88B, CARMIL2, TXNIP, TRAF3IP3, CD247, MYO1G, SMAP2, DENND1C, ATM, DEF6, STAT5B, ATP2A3, LEF1, ARHGAP25, PTPN6, CD53, WAS, SSH2, SASH3, BTN3A1, LCP2, AC013264.1, SELPLG,
CD6, RBL2, PIK3CG, RAC2, FGD3, ACAP1, ADGRE5, GMIP, MBNL1, PARVG, IL17RA, RCSD1, RNF213, RASA3, PSTPIP1, ARHGAP9, CTD-2207O23.3, GRK6, ITK, C11orf21, DOCK11, INPP5D, DGKA, STAT6, CD5,
TRANK1, RNF166, CCND3, SLC12A6, EVL, NBEAL2, HLA-B, SPN, KLF2, SIPA1, FAM78A, LAPTM5, THEMIS2, DOCK10, ITGA4, IL10RA, LSP1, CD37, MYO1F, EVI2B, CD28, EMB, GIMAP1, CYTH4, CYLD,
SORL1, AOAH, GIMAP5, FLI1, LIMD2, RIN3, PTK2B, GIMAP4, ABCA7, NLRP1, ARRB2, HLA-A, VSIR, IL7R, LRCH4, STK10, GIMAP1-GIMAP5, NUP210, RGS14, SH3BP1, SMCHD1, FGR, TMEM71, UNC13D, ICAM3,
BTN3A3, ARHGEF6, DPEP2, SAMHD1, MAP4K1, SEMA4D, FAM53B, VAV1, ARAP1, PIK3IP1, RUNX3, TRAPPC10, SYK, JAML, DENND2D, ARHGAP27, MOB3A, LYN, PIK3R5, CD7, SELL, CCDC69, MPEG1, RASSF2, DENND4B,
IKZF3, RPS6KA1, XPO6, KCNAB2, IRF1, FCMR, CTSS, CYTIP, SP110, PRKCB, IL6R, IL4R, SYNE3, CORO7, TGFB1, CFP, TYK2, CD4, HECA, MLLT6, SLFN5, STK38, PPM1M, KDM2A, IFI16,
NOP53, AKAP13, EPB41, BIN2, ELF4, RESF1, CSF2RB, CASP8, GIMAP6, TRIM22, MAP3K1, ATG16L2, USP15, TAP1, SEPTIN1, LYST, PREX1, TEP1, GBP2, NFATC2, ARHGDIB, LILRA1, GPR174, PDE7A, CD48,
PCED1B, GIMAP8, SPOCK2, ANKRD44, ADAM8, R3HDM4, PPP1R18, PPP6R1, ALOX5, S1PR4, SEPTIN6, RP11-488L18.4, FGL2, NCF2, CELF2, NIN, PACS1, APOBR, GZMM, MARF1, MAP3K3, TREML2, MCL1, UBA7, TLR8,
FCHO1, PARP8, EHBP1L1, EFHD2, TLN1, INPP4A, RNF149, FNBP1, THEMIS, P2RY13, HLA-C, PLEKHA2, HRH2, SIRPB1, UBASH3A, EML3, SIRPB2, HCK, BTG1, ELF1, MYO9B, NFAM1, TMEM154, ABTB1, NADK,
ARHGEF18, RNF44, SP140, NCF1B, JAK1, TNFRSF1B, CYFIP2, MSN, IPCEF1, CHST11, NCF4, PIK3AP1, SHKBP1, DIAPH1, NRROS, PTPRJ, LNPEP, ZDHHC18, CLEC12A, DOK3, COTL1, LRRC8C, JADE2, TLR6, LRRC25
